Organism: Canis lupus familiaris
Source: Gene Ontology annotations
Aspect: molecular function
Evidence codes: IEA electronic annotation

Genes annotated directly (1):
- PTPRF (protein tyrosine phosphatase receptor type F): enables, IEA

GO term: chondroitin sulfate proteoglycan binding
Binding to a chondroitin sulfate proteoglycan, any proteoglycan containing chondroitin sulfate as the glycosaminoglycan carbohydrate unit.
Identifier: GO:0035373
Parent terms: is a proteoglycan binding
